microRNA set: cell-cell signaling (GO:0007267)
Species: Gallus gallus
Database: miEAA, GO Annotations indirect mature

microRNAs (2):
- gga-miR-23b-5p
- gga-miR-199-5p
